NONHSAG006759
Homo sapiens, miEAA, NPInter mature

microRNAs (5):
- hsa-miR-301b-3p
- hsa-miR-365a-3p
- hsa-miR-365b-3p
- hsa-miR-7-2-3p
- hsa-miR-892c-3p
